GO term: establishment of mitotic sister chromatid cohesion
Species: Macaca mulatta
Database: Gene Ontology annotations
Description: The process in which the sister chromatids of a replicated chromosome become joined along the entire length of the chromosome during S phase during a mitotic cell cycle.
Identifier: GO:0034087
Parent terms: is a establishment of sister chromatid cohesion; is a mitotic cell cycle process; part of mitotic sister chromatid cohesion
Aspect: biological process
Evidence codes: IBA biological aspect of ancestor; IEA electronic annotation

Genes annotated directly (2):
- NAA50 (N-alpha-acetyltransferase 50, NatE catalytic subunit): involved in, IEA
- NIPBL (NIPBL cohesin loading factor): involved in, IBA
